Disease: prolactinoma
Species: Mus musculus
Database: Alliance of Genome Resources disease annotations
Description: A pituitary adenoma which secretes PROLACTIN, leading to HYPERPROLACTINEMIA. Clinical manifestations include AMENORRHEA; GALACTORRHEA; IMPOTENCE; HEADACHE; visual disturbances; and CEREBROSPINAL FLUID RHINORRHEA.
Identifier: DOID:5394
Synonyms: lactotroph adenoma; lactotroph adenomas; Macroprolactinoma; macroprolactinomas; Microprolactinoma; microprolactinomas
Parent terms: is a functioning pituitary adenoma
Evidence codes: IEA electronic annotation; TAS traceable author statement

Associated genes (9):
- Bmp4 (bone morphogenetic protein 4): marker via orthology, IEA based on BMP4 (Hsa), Bmp4 (Rno)
- Cebpd (CCAAT/enhancer binding protein delta): marker via orthology, IEA based on CEBPD (Hsa), Cebpd (Rno)
- Egfr (epidermal growth factor receptor): implicated via orthology, IEA based on EGFR (Hsa)
- Hpgd (hydroxyprostaglandin dehydrogenase 15 (NAD)): marker via orthology, IEA based on HPGD (Hsa)
- Men1 (multiple endocrine neoplasia 1): implicated, TAS (Men1<tm1Zqw>) PMID:12819299
- Myc (Myc proto-oncogene, bHLH transcription factor): marker via orthology, IEA based on Myc (Rno)
- Npy5r (neuropeptide Y receptor Y5): marker via orthology, IEA based on Npy5r (Rno)
- Prl (prolactin): implicated via orthology, IEA based on Prl (Rno) | marker via orthology, IEA based on PRL (Hsa)
- Ptgs2 (prostaglandin-endoperoxide synthase 2): marker via orthology, IEA based on PTGS2 (Hsa)
